Organism: Homo sapiens
Source: RegNetwork

Targets (17):
AKTIP, ASCC2, CHN1, CPE, DEDD, EZH2, FGFR3, GTF3C4, HGH1, IGFBP3, KLF6, MAPK10, PRPF38A, RBM23, SNU13, SUPT5H, TBC1D17

Regulator: GTF3C1 (general transcription factor IIIC subunit 1)
